Curated gene-disease associations, DisGeNET
Organism: Homo sapiens

Classical Lissencephalies and Subcortical Band Heterotopias: DCX, MNT
Classical Lissencephaly: PAFAH1B1, DCX, MNT
Classical galactosemia: GALT, GALE, GALK1
Classical phenylketonuria: PAH, QDPR
Claustrophobia: CAT, PRL
Clear cell adenocarcinoma of ovary: BARD1
Clear cell papillary renal cell carcinoma: MITF, HNF1A, PBRM1
Cleft Soft Palate: UBB, GRHL3
Cleft mandible: EIF4A3
Cleft of hard palate: UBB, GRHL3
Cleft uvula: UBB, GRHL3
Cleidocranial Dysplasia: RUNX2, RYR1
Clinodactyly of the 5th finger: SOX4
Cloverleaf skull: ERF
Clumsiness - motor delay: MED13, MED12L
Cluttering: GRIN2A, TTPA, MFSD2A
Cobblestone Lissencephaly: POMT1, POMT2, TMTC3
Cocaine withdrawal: AVP, HSP90AA1, C20orf181
Cocaine-induced mood disorder: SLC18A2
Cochlear Diseases: MPV17, PCDH15
Cockayne Syndrome: ERCC6, ERCC8, SPRTN
Cockayne Syndrome, Type I: ERCC8, ERCC6, ERCC4
Cockayne Syndrome, Type II: ERCC6, ERCC8, ERCC1
Cockayne Syndrome, Type III: ERCC8, ERCC6
Cockayne-Pelizaeus-Merzbacher Disease: LMNB1, PLP1
Cockayne-Touraine Disease: COL7A1, MMP1
Coenzyme A synthase protein associated neurodegeneration: COASY
Coffin-Lowry syndrome: RPS6KA3
Cohen syndrome: VPS13B
Cold Hemagglutinin Disease: SLC14A1
Cold paroxysmal hemoglobinuria: PIGA, PIGT
Cole Carpenter syndrome: P4HB, SEC24D
Cole disease: ENPP1
Colicky Pain: IFNA2
Coloboma, cleft lip-palate and mental retardation syndrome: YAP1
Colonic Polyps: ALOX5, ILK, TRPM7
Colorectal Adenomatous Polyposis, Autosomal Recessive: MUTYH
Coma, Post-Head Injury: TRH
Coma, Post-Traumatic, Prolonged: TRH
Combined Cellular And Humoral Immune Defects With Granulomas: RAG1, RAG2
